# NSC-37642

Organism: Homo sapiens
Source: DGIdb

Targets (4):
- GLS (glutaminase): DTC
- HKDC1 (hexokinase domain containing 1): DTC
- PLK1 (polo like kinase 1): DTC
- WRN (WRN RecQ like helicase): DTC
